Organism: Homo sapiens
Source: miEAA, GO Annotations indirect mature

microRNAs (31):
hsa-miR-6807-5p, hsa-miR-495-5p, hsa-miR-6511a-5p, hsa-miR-298, hsa-miR-6516-5p, hsa-miR-6499-3p, hsa-miR-4793-3p, hsa-miR-215-5p, hsa-miR-650, hsa-miR-6860, hsa-miR-1910-3p, hsa-miR-5189-5p, hsa-miR-3187-5p, hsa-miR-1285-3p, hsa-miR-1228-3p, hsa-miR-6720-5p, hsa-miR-1827, hsa-miR-766-3p, hsa-miR-6512-3p, hsa-miR-196a-3p, hsa-miR-939-3p, hsa-miR-612, hsa-miR-3612, hsa-miR-455-3p, hsa-miR-7703,
hsa-let-7e-5p, hsa-miR-508-5p, hsa-miR-6849-3p, hsa-miR-192-5p, hsa-miR-661, hsa-miR-1247-3p

microRNA set: extracellular ligand-gated monoatomic ion channel activity (GO:0005230)
